# PMC7958471-13046 2021 1835 MOESM8 ESM.xlsx-KMT2A-Unnamed 1 KMT2A

Organism: Homo sapiens
Source: Enrichr library Rummagene transcription factors
Set type: gene sets mined from supplementary tables of open-access papers
Resource: https://rummagene.com/

Genes (122):
- ACSF2 (acyl-CoA synthetase family member 2)
- ADA (adenosine deaminase)
- APBA1 (amyloid beta precursor protein binding family A member 1)
- ARHGEF6 (Rac/Cdc42 guanine nucleotide exchange factor 6)
- ARID1B (AT-rich interaction domain 1B)
- ARID4A (AT-rich interaction domain 4A)
- ARID5B (AT-rich interaction domain 5B)
- ATP2B4 (ATPase plasma membrane Ca2+ transporting 4)
- ATP5F1A (ATP synthase F1 subunit alpha)
- ATP8A1 (ATPase phospholipid transporting 8A1)
- ATXN2 (ataxin 2)
- AUH (AU RNA binding methylglutaconyl-CoA hydratase)
- B3GNT2 (UDP-GlcNAc:betaGal beta-1,3-N-acetylglucosaminyltransferase 2)
- BCL11A (BCL11 transcription factor A)
- BCL2 (BCL2 apoptosis regulator)
- BCL7A (BAF chromatin remodeling complex subunit BCL7A)
- CCND3 (cyclin D3)
- CDK6 (cyclin dependent kinase 6)
- CHAMP1 (chromosome alignment maintaining phosphoprotein 1)
- CHD7 (chromodomain helicase DNA binding protein 7)
- CKAP2 (cytoskeleton associated protein 2)
- CLTB (clathrin light chain B)
- COG8 (component of oligomeric golgi complex 8)
- CRADD (CARD and death domain containing adaptor protein)
- DAP (death associated protein)
- DCAF7 (DDB1 and CUL4 associated factor 7)
- DNMBP (dynamin binding protein)
- DNMT3A (DNA methyltransferase 3 alpha)
- DOCK7 (dedicator of cytokinesis 7)
- DTNBP1 (dystrobrevin binding protein 1)
- ELF1 (E74 like ETS transcription factor 1)
- ERO1A (endoplasmic reticulum oxidoreductase 1 alpha)
- ESYT2 (extended synaptotagmin 2)
- FES (FES proto-oncogene, tyrosine kinase)
- FLI1 (Fli-1 proto-oncogene, ETS transcription factor)
- FOXP1 (forkhead box P1)
- GAB1 (GRB2 associated binding protein 1)
- GALNT2 (polypeptide N-acetylgalactosaminyltransferase 2)
- GAS7 (growth arrest specific 7)
- GNAQ (G protein subunit alpha q)
- GOT2 (glutamic-oxaloacetic transaminase 2)
- GRB2 (growth factor receptor bound protein 2)
- HAUS1 (HAUS augmin like complex subunit 1)
- HAUS2 (HAUS augmin like complex subunit 2)
- HECTD1 (HECT domain E3 ubiquitin protein ligase 1)
- HEXIM1 (HEXIM P-TEFb complex subunit 1)
- HMGB1 (high mobility group box 1)
- IPO7 (importin 7)
- IRF2 (interferon regulatory factor 2)
- JMJD1C (jumonji domain containing 1C)
- KDSR (3-ketodihydrosphingosine reductase)
- LCLAT1 (lysocardiolipin acyltransferase 1)
- LIMS1 (LIM zinc finger domain containing 1)
- LRIG1 (leucine rich repeats and immunoglobulin like domains 1)
- LRRC57 (leucine rich repeat containing 57)
- MAEA (macrophage erythroblast attacher, E3 ubiquitin ligase)
- MBNL1 (muscleblind like splicing regulator 1)
- MKLN1 (muskelin 1)
- MRE11 (MRE11 double strand break repair nuclease)
- MRPS27 (mitochondrial ribosomal protein S27)
- MYO18A (myosin XVIIIA)
- NCOA7 (nuclear receptor coactivator 7)
- NIN (ninein)
- NIP7 (nucleolar pre-rRNA processing protein NIP7)
- NUMA1 (nuclear mitotic apparatus protein 1)
- OXCT1 (3-oxoacid CoA-transferase 1)
- PAK1 (p21 (RAC1) activated kinase 1)
- PALM2AKAP2 (PALM2 and AKAP2 fusion)
- PAN3 (poly(A) specific ribonuclease subunit PAN3)
- PBK (PDZ binding kinase)
- PCBP1 (poly(rC) binding protein 1)
- PHF10 (PHD finger protein 10)
- PIK3R1 (phosphoinositide-3-kinase regulatory subunit 1)
- PODXL (podocalyxin like)
- POLR1F (RNA polymerase I subunit F)
- PPP2R5C (protein phosphatase 2 regulatory subunit B'gamma)
- PSMB8 (proteasome 20S subunit beta 8)
- PSMB9 (proteasome 20S subunit beta 9)
- PSMC6 (proteasome 26S subunit, ATPase 6)
- PSMD12 (proteasome 26S subunit, non-ATPase 12)
- PTGR3 (prostaglandin reductase 3)
- PXK (PX domain containing serine/threonine kinase like)
- RCSD1 (RCSD domain containing 1)
- REEP3 (receptor accessory protein 3)
- REPIN1 (replication initiator 1)
- RNF130 (ring finger protein 130)
- ROCK2 (Rho associated coiled-coil containing protein kinase 2)
- RREB1 (ras responsive element binding protein 1)
- RSBN1 (round spermatid basic protein 1)
- RUNX1 (RUNX family transcription factor 1)
- SACS (sacsin molecular chaperone)
- SCOC (short coiled-coil protein)
- SLC1A4 (solute carrier family 1 member 4)
- SPTBN1 (spectrin beta, non-erythrocytic 1)
- SRP14 (signal recognition particle 14)
- SSBP2 (single stranded DNA binding protein 2)
- STYX (serine/threonine/tyrosine interacting protein)
- TAP1 (transporter 1, ATP binding cassette subfamily B member)
- TAP2 (transporter 2, ATP binding cassette subfamily B member)
- TAPT1 (transmembrane anterior posterior transformation 1)
- TBC1D1 (TBC1 domain family member 1)
- TCF12 (transcription factor 12)
- TGFBRAP1 (transforming growth factor beta receptor associated protein 1)
- TMEM131L (transmembrane 131 like)
- TMEM41B (transmembrane protein 41B)
- TP53BP1 (tumor protein p53 binding protein 1)
- TRAF3IP2 (TRAF3 interacting protein 2)
- TUBGCP4 (tubulin gamma complex component 4)
- UBASH3B (ubiquitin associated and SH3 domain containing B)
- UBE2L6 (ubiquitin conjugating enzyme E2 L6)
- UNC45A (unc-45 myosin chaperone A)
- UPF3A (UPF3A regulator of nonsense mediated mRNA decay)
- USP16 (ubiquitin specific peptidase 16)
- USP36 (ubiquitin specific peptidase 36)
- VGLL4 (vestigial like family member 4)
- VPS26C (VPS26 endosomal protein sorting factor C)
- VPS36 (vacuolar protein sorting 36 homolog)
- WAPL (WAPL cohesin release factor)
- ZC3H12C (zinc finger CCCH-type containing 12C)
- ZNF217 (zinc finger protein 217)
- ZNF280D (zinc finger protein 280D)
- ZNF292 (zinc finger protein 292)

Study: PMC7958471
